Latrodectus hasseltii: curated Gene Ontology annotations
Source: UniProt-GOA
Evidence codes: EXP inferred from experiment

extracellular region (cellular component, GO:0005576)
- G0LXV8 (Alpha-latrotoxin-Lh1a): located in, EXP PMID:22001442
- P0DJE5 (Alpha-latroinsectotoxin-Lh1a): located in, EXP PMID:22001442
- P0DJE6 (Delta-latroinsectotoxin-Lh1a): located in, EXP PMID:22001442
